# H3K4me2 mammary epithelial cell hg19

Organism: Homo sapiens
Source: Enrichr library ENCODE Histone Modifications 2015
Set type: genes marked by a histone modification in a cell type, from ChIP-seq
Resource: http://genome.ucsc.edu/ENCODE/downloads.html

Genes (2000):
ABCA13, ABCB4, ABCC6P1, ABCG1, ABCG2, ABHD1, ABHD12B, ABHD17B, ABHD18, ABI2, ABLIM2, ACAD8, ACADS, ACAN, ACAT2, ACBD7, ACO2, ACOT1, ACOT8, ACOX1, ACSS3, ACTRT3, ACVR1C, ACVRL1, ACY3,
ADAM17, ADAM23, ADAM28, ADAM8, ADAMTS17, ADARB2, ADCYAP1R1, ADGB, ADGRA2, ADGRF1, ADGRF3, ADGRV1, ADIG, ADISSP, ADORA3, ADPRH, ADPRM, AGAP2, AGBL4, AGO2, AGR2, AHCTF1, AHI1, AHI1-DT, AIFM3,
AIMP2, AK9, AKAP5, AKAP7, AKR1B10, AKR7A3, AKT3, ALDH1A2, ALDH1L1, ALDH2, ALG12, ALG2, ALKBH6, ALOX12B, ALOX5, ALPL, ALX1, AMER1, AMIGO1, AMN1, AMZ1, ANAPC2, ANKEF1, ANKIB1, ANKRD1,
ANKRD18B, ANKRD18DP, ANKRD20A5P, ANKRD31, ANKRD33B, ANKRD40, ANKRD42, ANKRD45, ANKRD49, ANKRD63, ANKS1A, ANKS3, ANO3, ANO5, ANPEP, ANTKMT, ANXA11, ANXA9, AOX1, AP5B1, APBB2, APH1B, APOBEC3F, APOD, APOL1,
APOM, AR, ARFGEF3, ARFIP2, ARHGAP1, ARHGAP11B, ARHGAP26, ARHGAP45, ARHGEF16, ARHGEF40, ARID3A, ARID5B, ARL11, ARL2, ARL2-SNX15, ARMC1, ARMC2, ARMC3, ARMC6, ARMCX2, ARMH4, ARNT2, ARRB1, ARRB2, ART5,
ARVCF, ARX, ASB16-AS1, ASB7, ASF1B, ASH1L, ASPHD2, ASPNAT, ASXL3, ATG2B, ATG9A, ATP13A4, ATP1B2, ATP23, ATP2C2, ATP5MK, ATP5PB, ATP6V0D1, ATP6V1C2, ATRNL1, B9D1, B9D2, BAHD1, BAIAP3, BANF1,
BATF2, BATF3, BBS4, BCAP31, BCAS3, BCKDHA, BCL2A1, BCL3, BCO1, BEAN1, BGLAP, BHMT2, BLTP2, BMF, BMI1, BMPER, BMS1P4, BOC, BOLA3, BOLA3-DT, BOLL, BORA, BORCS8, BORCS8-MEF2B, BPGM,
BPHL, BPNT1, BRCA1, BRF1, BRF2, BSN, BSN-DT, BST1, BTG4, BTN3A1, BTN3A3, C10orf53, C11ORF48, C11orf52, C11orf71, C12orf42, C12orf56, C14orf119, C15orf62, C16orf86, C17orf107, C19orf44, C1orf74, C1orf87, C1S,
C3AR1, C3orf70, C4orf33, C4orf36, C5orf22, C8orf33, C8orf58, C8orf74, C9orf163, C9orf78, CABCOCO1, CABP7, CACFD1, CACNA1C, CACNA1D, CACNB2, CADM4, CALB2, CALCA, CALHM4, CAMK1, CAMK2N2, CAND2, CAPN6, CAPS2,
CARD16, CASTOR1, CATSPERE, CATSPERT, CBX5, CCDC13, CCDC136, CCDC137, CCDC149, CCDC171, CCDC175, CCDC178, CCDC181, CCDC184, CCDC25, CCDC3, CCDC57, CCDC60, CCDC63, CCDC68, CCDC74A, CCDC97, CCN4, CCND2, CCNE1,
CCS, CCT6A2P, CD74, CD8A, CDADC1, CDC123, CDC20B, CDC23, CDC42SE1, CDH10, CDH2, CDK11A, CDK11B, CDYL2, CEBPA, CECR2, CELF5, CELF6, CELSR2, CELSR3, CENATAC, CENPBD1P, CENPH, CENPK, CENPQ,
CEP162, CEP41, CEP57, CEP72, CEP78, CERK, CFAP144, CFAP161, CFAP221, CFAP263, CFAP43, CFAP44, CFAP65, CFAP68, CFAP69, CFAP73, CFAP91, CFAP95, CHAC1, CHCHD5, CHERP, CHFR, CHMP7, CHRAC1, CHRDL1,
CHRM1, CHRNA7, CHRNB1, CHST13, CHST6, CHTF8, CILP2, CIMAP1C, CIMIP5, CITED1, CKAP2, CKMT2, CLASP1, CLBA1, CLCA4, CLEC2B, CLEC3B, CLIC3, CLIP3, CLP1, CLPSL2, CLPTM1L, CLSTN3, CLUL1, CLVS2,
CLXN, CLYBL, CMPK2, CMSS1, CMYA5, CNIH2, CNOT3, CNOT9, CNPY4, CNTN4, CNTNAP4, COA1, COA6, COL17A1, COL21A1, COL23A1, COL25A1, COL6A2, COL8A1, COMMD10, COPE, COPG1, COQ9, COX4I1, COX7B,
COXFA4L3, CPE, CPNE2, CPSF2, CPT1C, CPZ, CR1L, CRABP2, CRACR2A, CREB5, CREG2, CRELD2, CREM, CRISPLD2, CROCC, CRPPA, CRYBA1, CRYBG2, CRYGN, CRYL1, CSPG4, CST6, CTNS, CTU2, CUEDC1,
CUX1, CWH43, CXCL11, CYB561D2, CYB5D2, CYGB, CYP24A1, CYP2J2, CYP2S1, CYRIA, CYTH4, CYTL1, D2HGDH, DAAM2, DACT1, DAPK2, DAPK3, DAW1, DBI, DBX2, DCAF12L2, DCAF6, DCLRE1B, DCTN5, DDIAS,
DDIT4L, DDO, DDX42, DDX59, DEAF1, DEDD, DEFB1, DEGS2, DELE1, DENND6B, DEXI, DFFB, DGAT2, DGKI, DHDH, DHRS4L1, DHRS4L2, DHX38, DHX57, DIDO1, DIPK1B, DIPK1C, DIRAS1, DIRAS2, DIRAS3,
DISP3, DIXDC1, DLEU2, DLGAP1, DLX1, DLX6, DMAC2L, DMAP1, DMD, DMGDH, DMRT2, DMRTA2, DNAAF11, DNAAF3, DNAAF8, DNAH6, DNAH8, DNAJA4, DNAJB9, DNAJC3, DNALI1, DOC2A, DOCK2, DOCK7, DOK6,
DOK7, DPH5, DPY19L2, DPY19L2P2, DPY19L2P4, DPY19L3, DPYSL4, DRD4, DROSHA, DSC3, DTX3L, DUOXA2, DUSP23, DUSP7, DYDC2, DYNLRB2, DYNLT2, DYNLT2B, DYSF, EBF3, EBF4, ECM2, ECRG4, ECSIT, ECT2L,
EDEM2, EDEM3, EEF1A2, EEF1DP3, EEPD1, EFCAB10, EFCAB13, EFCAB7, EFCC1, EFHC2, EFNA2, EGFEM1P, EIF3I, EIF3J, ELAPOR1, ELF3, ELMO2, ELOVL2, ELP4, EMC3, EMC8, EMID1, EMSY, ENHO, ENPP1,
ENPP4, ENTPD8, ENTREP2, EPB41L4A, EPC2, EPHB6, EPHX2, EPO, ERBB3, ERC1, ERCC6L2-AS1, ERICH3, ERICH6, ERMAP, ERMARD, ESM1, ETFB, ETV4, EVA1A, EVPL, EVPLL, EXOC1, EXOC3, F5, FA2H,
FABP7, FADS6, FAF2, FAHD2A, FAHD2B, FAIM2, FAM120A2P, FAM124A, FAM149A, FAM161B, FAM167A, FAM186A, FAM201A, FAM216A, FAM222A, FAM3A, FAM47E-STBD1, FAM50B, FAM53A, FAM81A, FANCA, FANCD2, FAP, FASTKD2, FAXDC2,
FBF1, FBH1, FBLL1, FBLN7, FBXL7, FBXO38, FBXO39, FBXO44, FBXO48, FBXW7, FCHO1, FCSK, FDXR, FER1L4, FER1L5, FGD6, FGF14-IT1, FGF18, FGGY, FHAD1, FHIP1A, FIG4, FKBP15, FLJ13224, FLJ16779,
FLJ22184, FLJ30679, FLJ43390, FLT3, FLVCR2, FLYWCH2, FMC1, FMNL1, FMO4, FMO5, FN3K, FOXA1, FOXC2, FOXD3, FOXI3, FOXJ1, FOXO4, FOXR1, FOXRED2, FRA10AC1, FRAT2, FREM2, FRMPD1, FRMPD4, FRZB,
FSD1, FSTL4, FTL, FUNDC2, FUZ, GABARAPL2, GABBR2, GABRQ, GABRR1, GADD45G, GADL1, GALNS, GALNT15, GALR2, GAS1, GAS7, GBP1P1, GBX1, GDF5, GDF6, GDPD3, GDPD5, GFPT2, GFRA2, GGPS1,
GGT1, GGT7, GHSR, GIN1, GJA4, GJB5, GJC3, GLB1L2, GLI1, GLIPR1L1, GLIPR2, GLOD5, GLP1R, GLRA2, GLRA3, GLUD2, GLYCTK, GMPPA, GNA14, GNAO1, GNAO1-AS1, GNAZ, GNMT, GNS, GOLGA2,
GOLT1A, GPATCH4, GPC2, GPC5, GPD1, GPR107, GPR152, GPR161, GPR162, GPR27, GPR3, GPR75, GPR75-ASB3, GPR83, GPRASP3, GPRC5C, GPS1, GPX2, GPX4, GRAMD1B, GREB1L, GRHL1, GRHL2, GRIA2, GRIA3,
GRID1, GRIN1, GRIN2C, GSDMC, GSS, GSTM4, GSTO2, GSX1, GTF2E1, GTPBP10, GUSBP5, H2AC20, H2AC25, H2BC18, H2BC8, H2BC9, H3C13, H4C3, HACD4, HACL1, HAND1, HAP1, HAR1B, HARS2, HAUS6,
HAUS7, HBD, HBP1, HCG25, HCK, HDAC11, HDAC4, HDAC5, HDLBP, HEATR5B, HEBP1, HECTD2, HECTD4, HELZ, HES6, HEYL, HILPDA, HIP1, HIRA, HLCS, HOGA1, HOXB7, HOXD1, HP1BP3, HPCA,
HRH2, HRK, HSD11B2, HSD17B3, HSD52, HSF1, HSPA6, HSPA7, HTR1D, HUNK, HYAL3, HYDIN, HYI, ICE1, IDH3A, IFIT1, IFITM2, IFRD1, IFT172, IFT27, IFT52, IFT56, IGFBP3, IKZF3, IL10RA,
IL11RA, IL12A, IL12RB1, IL17RC, IL1RAPL2, IL23A, IL32, IL34, IL36RN, IL6, ILDR1, ILF2, IMP4, IMPDH1, INAFM1, INAVA, INPP5J, INSYN2A, INTS14, INTS4P1, INTU, IPMK, IPO13, IQSEC3, IRAK3,
IRS4, IRX5, ISG15, ISM2, ISY1, ISY1-RAB43, ITGA1, ITGA10, ITGB1BP1, ITGB3BP, ITPRIPL1, JAK3, JMJD6, KANK3, KATNAL1, KATNB1, KAZALD1, KCNA4, KCNE3, KCNH2, KCNH4, KCNH6, KCNIP4, KCNJ11, KCNJ5-AS1,
KCNJ6, KCNMB2, KCNN2, KCNN3, KCNQ3, KCNT1, KCTD15, KCTD19, KCTD5, KCTD7, KDELR3, KDR, KIAA0319, KIAA1217, KIAA1755, KIF14, KIF16B, KIF17, KIF18A, KIF19, KIF24, KIF9, KIRREL2, KLC4, KLHL18,
KLHL22, KLHL32, KLK13, KLK7, KMT2C, KNDC1, KPTN, KRABD1, KRIT1, KRT10-AS1, KRT222, KY, L2HGDH, LAMA2, LAMC3, LCE1C, LDAH, LDHC, LENG9, LGI3, LGR5, LHFPL1, LHFPL4, LHFPL5, LHX2,
LIAT1, LIG1, LIMA1, LIMCH1, LIMD2, LIN52, LINC00028, LINC00114, LINC00240, LINC00471, LINC01433, LINC01530, LINC01546, LINC01555, LINC01588, LINC01816, LINC02872, LINC02908, LINGO3, LIPH, LIPT1, LLGL2, LMLN, LMOD1, LMTK1,
LOC100009676, LOC100127983, LOC100128191, LOC100128640, LOC100130093, LOC100130557, LOC100130581, LOC100130855, LOC100131067, LOC100131176, LOC100132987, LOC100133957, LOC100133991, LOC100134368, LOC100190938, LOC100287015, LOC100287944, LOC100288069, LOC100288428, LOC100379224, LOC100505633, LOC100505681, LOC100505839, LOC100505894, LOC100506033,
LOC100506229, LOC100506233, LOC100506368, LOC100506795, LOC100506844, LOC100506874, LOC100506895, LOC100506994, LOC100507055, LOC100507240, LOC100507462, LOC100507564, LOC100507567, LOC100507589, LOC100631378, LOC144481, LOC148413, LOC152225, LOC152742, LOC153684, LOC154761, LOC155060, LOC201651, LOC202181, LOC202781,
LOC219347, LOC283143, LOC283481, LOC283683, LOC284385, LOC284408, LOC284648, LOC284751, LOC284798, LOC285375, LOC285626, LOC285629, LOC286189, LOC286467, LOC339529, LOC340037, LOC344967, LOC375190, LOC375196, LOC389033, LOC389705, LOC391322, LOC392232, LOC401052, LOC401463,
LOC439949, LOC441242, LOC494558, LOC642846, LOC643201, LOC643733, LOC643770, LOC643988, LOC644145, LOC644172, LOC646762, LOC646999, LOC647323, LOC728613, LOC728739, LOC728819, LOC729156, LOC729852, LOC729911, LOC730101, LOC84989, LOC91450, LOC92249, LPIN3, LRFN3,
LRP1, LRP3, LRRC1, LRRC14, LRRC14B, LRRC32, LRRC34, LRRC36, LRRC3B, LRRC71, LRRC8B, LRRN4, LRRTM1, LRWD1, LSM7, LTBP1, LTBP3, LTC4S, LUZP2, LY6E, LY6E-DT, LY6K, LYAR, LYPD5, LYRM2,
LYRM7, LYSET, LYSMD1, MAFB, MAGI2-AS3, MAGOH, MAN1B1, MAN2C1, MAP2K5, MAP3K10, MAP3K7CL, MAPK8IP2, MARCHF10, MARF1, MARK2P9, MATK, MATN4, MAU2, MCFD2, MCPH1, MCRIP1, MCRS1, MCTP1, MDFI, MDH1B,
MED11, MED25, MEGF8, MEI1, MEIOC, MELTF-AS1, MEOX1, MERTK, METAP1D, METTL14, METTL15, METTL23, METTL26, METTL27, MFSD2B, MGAT3, MGAT4A, MGAT5B, MGC16703, MGMT, MIF4GD, MIR132, MIR143, MIR1469, MIR1470,
MIR155, MIR190B, MIR210HG, MIR214, MIR22, MIR3120, MIR3654, MIR3665, MIR3935, MIR4279, MIR4645, MIR4761, MIR4767, MIR4787, MIR583, MIR596, MIR647, MIR9-2, MIR933, MISO1, MITF, MLF1, MLLT10P1, MLLT11, MLLT3,
MMAA, MMACHC, MMP11, MMP19, MMP7, MMUT, MNS1, MOAP1, MOGAT1, MOGS, MORN2, MPP4, MPV17L2, MRE11, MRGPRE, MRM2, MRNIP, MROH8, MRPL2, MRPL20, MRPL30, MRPL39, MRPL46, MRPL9, MRPS11,
MRPS16, MRPS18C, MRPS23, MRPS27, MRPS7, MRRF, MSL3B, MSLN, MSLNL, MT1F, MT3, MTERF4, MTF1, MTFR2, MTHFD1, MTHFSD, MTIF2, MTMR7, MTNR1B, MTX1, MVB12A, MVK, MYCBP2, MYH16, MYH7B,
MYL6B, MYL9, MYRF, MYRIP, MZT1, NAA15, NAA80, NACA4P, NALCN, NAP1L3, NAT14, NAT16, NCAM2, NCF2, NCK1, NCKAP5, NDOR1, NDP, NDUFA11, NDUFAF1, NDUFAF3, NDUFB9, NECAB1, NECTIN3, NEK10,
NELL1, NES, NEU1, NEURL1, NEURL3, NEURL4, NEUROG1, NFATC2, NFS1, NHLRC1, NHLRC2, NHSL2, NICN1, NICOL1, NIF3L1, NKAPL, NKD1, NKD2, NKRF, NKX2-1, NKX2-2, NKX2-6, NME4, NME6, NMUR1,
NOL12, NOSIP, NPAS3, NPAT, NPHP1, NPTX2, NPY4R, NR1H2, NR2E1, NR4A3, NRG3, NRK, NRN1, NRN1L, NRROS, NRSN1, NSL1, NT5C1A, NTN3, NTSR2, NUDT17, NUDT8, NWD1, NXPH4, OASL,
OFD1, OLFM2, OLFML3, OPHN1, OPLAH, OR2L13, ORC1, OSR2, OTUD6B, OVOL2, OXGR1, OXNAD1, P2RX2, P2RY6, P3H4, PABPC3, PACSIN1, PADI2, PAH, PAK1IP1, PAK5, PALB2, PARK7, PARP10, PARP16,
PAX5, PCDH18, PCDH19, PCDH8, PCDHA13, PCDHA3, PCDHAC1, PCDHB14, PCDHB15, PCDHB6, PCDHB9, PCDHGA1, PCDHGA4, PCDHGA6, PCDHGB2, PCDHGB3, PCDHGB5, PCED1A, PCOTH, PCP4, PCSK6, PDAP1, PDE8B, PDGFRB, PDK1,
PDK4, PDLIM2, PDPR, PDZK1IP1, PEAK3, PECR, PEMT, PEX11G, PEX13, PEX26, PFKFB4, PGM5, PGM5P2, PHF11, PHF24, PHOSPHO1, PHOSPHO2, PHOSPHO2-KLHL23, PHPT1, PHYHIPL, PIAS3, PIGA, PIGK, PIGX, PIK3R5,
PIP5KL1, PKHD1L1, PLAAT5, PLCD4, PLCE1, PLCL1, PLCL2, PLEKHA6, PLIN5, PLLP, PLOD2, PLOD3, PLPPR1, PLXNA4, PMS1, PMVK, PNISR, PNMA2, PNMA3, PNO1, PNPLA7, PODNL1, POF1B, POLDIP2, POLE4,
POLR1C, POLR2J3, POLR3F, POP4, POP5, POU2AF3, POU4F2, PPFIA3, PPFIBP2, PPM1J, PPM1M, PPP1R26, PPP1R36, PPP1R3C, PPP1R42, PPP1R9B, PPP2R2C, PPP2R3B, PPP4R3B, PQBP1, PRAP1, PRDM10-DT, PREX2, PRICKLE2, PRKAA2,
PRKACA, PRKAR2B, PRKCG, PROK2, PRORSD1P, PRPF38A, PRR29, PRRX2, PRSS22, PRXL2C, PSMA7, PSMA8, PSMC4, PSMD5, PTCD2, PTENP1, PTH2R, PTK2, PTMS, PTPN18, PTPN3, PTRH2, PWWP3B, PXYLP1, PYCR1,
QDPR, QNG1, QPCTL, RAB11FIP1, RAB15, RAB19, RAB1B, RAB2B, RAB33A, RAB39A, RAB3B, RAB3IL1, RABEPK, RAC3, RAD18, RAD21L1, RAD51AP1, RAD51AP2, RAD9A, RAET1G, RAET1K, RAET1L, RALYL, RAMP2, RANBP1,
RANBP2, RANBP3, RAPGEF4, RAPGEF5, RARRES1, RASA4, RASA4CP, RASD1, RASGRF2, RASL10B, RASL12, RB1CC1, RBBP4, RBKS, RBM24, RBM42, RBPMS2, RCE1, RCOR3, RDH13, RELB, REM2, REPIN1, RER1, RERG,
RETREG3, RFT1, RFWD3, RFX3, RGS20, RGS7, RGS7BP, RGS9, RHCG, RHEBL1, RHNO1, RHOBTB1, RHOQ, RHPN1, RIBC2, RICTOR, RIMKLA, RIMS1, RIMS3, RIMS4, RIPK2, RIPOR2, RLBP1, RLN2, RND1,
RNF103-CHMP3, RNF138P1, RNF139, RNF166, RNF181, RNF207, RNF212, RNF25, RNF32, RNF32-DT, RNGTT, RNLS, ROMO1, ROPN1L, RPA1, RPAP3, RPP40, RPRM, RPS21, RPS23, RPS6KB1, RPUSD1, RRM2, RRP36, RRP7A,
RRP7BP, RRP9, RSAD2, RSPH1, RSPH14, RSPH3, RSPH4A, RSPO4, RSPRY1, RTN1, RTN4RL1, RTP4, RTTN, RUNX2, RUSF1, RWDD2A, RWDD4, RXFP4, RYR2, S100B, SACK1E, SACS, SANBR, SAP30BP, SAR1B,
SARM1, SASS6, SBK1, SBSPON, SCARNA16, SCG3, SCG5, SCGN, SCIN, SCN1B, SCN3A, SCN3B, SCN5A, SCN9A, SCNM1, SCNN1B, SCO1, SDF2, SDF4, SDHAP3, SDK1, SELENOF, SELENOP, SEMA3G, SEMA4B,
SEMA6C, SEPHS1, SEPTIN3, SEPTIN7P9, SERHL2, SERP2, SERPINA1, SERPINB3, SERPINB4, SERPINE1, SESN1, SFRP2, SFTA1P, SGCZ, SGK1, SGPP2, SH3BGRL2, SHARPIN, SHE, SHISA3, SHISAL2A, SHOX2, SHROOM2, SIMC1, SIRPG,
SIRT5, SKAP1, SKIC3, SKIL, SLA, SLAMF7, SLBP, SLC11A2, SLC12A9, SLC15A1, SLC16A10, SLC16A12, SLC16A13, SLC16A5, SLC17A5, SLC19A3, SLC22A11, SLC25A21, SLC25A23, SLC25A39, SLC25A45, SLC25A5-AS1, SLC25A53, SLC26A8, SLC29A2,
SLC29A4, SLC2A13, SLC30A6, SLC31A1, SLC34A2, SLC35E2B, SLC35F1, SLC38A11, SLC38A12, SLC38A4, SLC43A2, SLC44A3, SLC4A4, SLC52A1, SLC5A1, SLC66A1LP, SLC66A3, SLC6A20, SLC71A3P, SLC7A2, SLFN12L, SLIRP-OT1, SLITRK3, SLPI, SMAD6,
SMC1B, SMG7-AS1, SMIM26, SMIM43, SMPD1, SMPD3, SNAPC5, SNED1, SNORA16A, SNORA50C, SNORA6, SNORA9, SNORD114-24, SNORD114-28, SNORD21, SNORD4A, SNORD54, SNORD58C, SNORD59A, SNORD61, SNORD75, SNRNP200, SNRPD3, SNTA1, SORBS3,
SORCS1, SOWAHD, SOX14, SOX21, SOX9, SPA17, SPACA1, SPAG17, SPAG5, SPAG6, SPATA2, SPATS1, SPCS1, SPDYA, SPG21, SPINK2, SPIRE2, SPMAP1, SPMIP4, SPMIP8, SPNS2, SPPL2B, SPRY3, SPRYD3, SPTSSB,
SRCAP, SRXN1, SSNA1, SSTR4, ST3GAL6, ST6GALNAC3, ST7-AS1, STEAP1B, STEAP4, STK11IP, STK32C, STK36, STK40, STPG2, STRA13, STRADB, STT3A, STX11, STX19, STX4, STXBP6, SUGP2, SUGT1, SULT1B1, SULT2B1,
SULT4A1, SUOX, SUPT4H1, SUPT6H, SUV39H1, SUZ12P1, SV2A, SVOP, SWI5, SYCE2, SYF2, SYN1, SYNC, SYNGR1, SYT17, SYT2, SYT3, SYT4, SYT7, SYTL3, TAC1, TACC3, TACR3, TADA3, TAF10,
TAF12, TAF6L, TAFA4, TAGLN, TAKR, TAMALIN, TAPBPL, TATDN1, TATDN3, TBC1D1, TBCB, TBCK, TBX2, TBX20, TCEA3, TCP11L2, TDRD5, TEF, TEX22, TFAP2E, TFB2M, TFEC, TGFB1I1, TGS1, THAP12,
THAP4, THAP5, THAP7-AS1, THOC1, THOC5, THOC7, THSD1P1, THYN1, TIAM1, TIGD7, TIMM10B, TIMM29, TIMM8B, TIRAP, TLE2, TLR3, TLR5, TLX2, TM6SF1, TM6SF2, TMC5, TMCC2, TMCO4, TMEM100, TMEM106A,
TMEM116, TMEM126B, TMEM127, TMEM128, TMEM129, TMEM132E-DT, TMEM140, TMEM143, TMEM147, TMEM167A, TMEM179, TMEM192, TMEM203, TMEM208, TMEM215, TMEM234, TMEM25, TMEM250, TMEM35A, TMEM38B, TMEM39B, TMEM43, TMEM45A, TMEM52, TMEM59L,
TMEM60, TMEM61, TMEM67, TMEM71, TMEM86A, TMEM87A, TMEM8B, TMPRSS11E, TMPRSS11F, TMPRSS4, TNFRSF10A, TNFRSF1B, TNFSF12, TNFSF12-TNFSF13, TNIK, TNIP3, TOB2P1, TOPBP1, TOR1A, TP53INP2, TPGS1, TPGS2, TPMT, TPPP, TPPP3,
TPR, TRABD2A, TRAF1, TRAF2, TRAK2, TRAPPC1, TRAPPC11, TRAPPC13, TRAPPC2, TRAPPC2B, TRAPPC2L, TRAPPC3L, TREH, TRIM15, TRIM37, TRIM45, TRIOBP, TRMT13, TROAP, TRPA1, TSACC, TSC2, TSC22D3, TSEN34, TSPAN10,
TSPAN33, TSPAN7, TSR3, TST, TSTD2, TTC13, TTC21B, TTC23L, TTC38, TTC39C, TTI1, TTLL13, TTLL6, TTPA, TUBA1B, TUBA8, TUBB2A, TUBB4A, TUBG1, TUT1, TVP23B, TXLNB, TXNDC16, TYW5, UBA6,
UBE2D4, UBE2T, UBL5, UBXN8, UCHL5, UGDH, ULBP1, ULBP2, UNC13A, UNC50, UNC5CL, UNK, UPK3B, UQCC3, UQCR11, UQCRC2, URGCP, USE1, USP18, USP20, USP34, USP4, USP49, USP5, USP51,
UTP14C, UTP15, UTP4, VANGL2, VASH1, VAV3, VDAC2, VMP1, VPS16, VPS26B, VPS50, VPS53, VSTM2A, VTCN1, VTRNA1-1, VWA3B, VWA8, VWC2, VXN, WASHC2EP, WBP11, WBP2NL, WDR45, WDR54, WDR5B,
WDR62, WDR72, WFDC10A, WHAMMP2, WNT10A, WNT4, WNT6, WSB2, XAB2, XBP1, XK, YIPF1, YIPF3, YJU2, YPEL1, YPEL2, YRDC, ZAR1, ZBBX, ZBED5, ZBED6, ZBED8L, ZBTB20, ZBTB47, ZBTB49,
ZBTB8B, ZCCHC9, ZDHHC12, ZDHHC14, ZDHHC4, ZFAND4, ZFP28, ZFP3, ZFP69, ZFYVE9, ZHX2, ZIK1, ZKSCAN2, ZMYND10, ZNF10, ZNF114, ZNF141, ZNF142, ZNF174, ZNF177, ZNF189, ZNF252P, ZNF252P-AS1, ZNF286B, ZNF300,
ZNF300P1, ZNF302, ZNF321P, ZNF324B, ZNF333, ZNF354B, ZNF354C, ZNF391, ZNF396, ZNF397, ZNF420, ZNF432, ZNF433, ZNF436-AS1, ZNF438, ZNF440, ZNF470, ZNF488, ZNF501, ZNF510, ZNF525, ZNF527, ZNF529, ZNF546, ZNF547,
ZNF562, ZNF564, ZNF571, ZNF573, ZNF576, ZNF582, ZNF584, ZNF585A, ZNF585B, ZNF589, ZNF594, ZNF608, ZNF611, ZNF613, ZNF660, ZNF677, ZNF691, ZNF700, ZNF701, ZNF702P, ZNF717, ZNF724, ZNF747, ZNF75A, ZNF77,
ZNF773, ZNF774, ZNF781, ZNF788P, ZNF791, ZNF793, ZNF804A, ZNF81, ZNF813, ZNF837, ZNF843, ZNF845, ZNF846, ZNF878, ZNF879, ZNF883, ZNF890P, ZNHIT3, ZRSR2, ZSCAN16, ZSCAN2, ZSCAN22, ZSWIM2, ZWINT, ZZEF1
